microRNA set: RP11-308D16.4
Species: Homo sapiens
Database: miEAA, NPInter mature

microRNAs (1):
- hsa-miR-106a-3p
